OR10AG1 (Homo sapiens): relations recorded in curated interaction databases

OR10AG1 interacts with AQP2 (IntAct/BioGRID) [PMID 32296183]; CREB3L1 (IntAct/BioGRID) [PMID 32296183]; EBAG9 (IntAct/BioGRID) [PMID 32296183]; FFAR2 (IntAct/BioGRID) [PMID 32296183]; MUC1 (IntAct/BioGRID) [PMID 32296183].